GO term: sialate O-acetylesterase activity
Species: Mus musculus
Database: Gene Ontology annotations
Description: Catalysis of the reaction: N-acetyl-O-acetylneuraminate (free or glycosidically bound) + H2O = N-acetylneuraminate + acetate.
Identifier: GO:0001681
Parent terms: is a acetylesterase activity
Child terms with annotated genes: sialate 9-O-acetylesterase activity (1)
Aspect: molecular function
Evidence codes: IBA biological aspect of ancestor; IEA electronic annotation; ISO sequence orthology

Genes annotated directly (1):
- Siae (sialic acid acetylesterase): enables, IEA; IBA; ISO
